Organism: Escherichia coli K-12
Source: Gene Ontology annotations
Aspect: molecular function
Evidence codes: EXP inferred from experiment; IBA biological aspect of ancestor; IDA direct assay; IEA electronic annotation

Genes annotated directly (1):
- rtcA (RNA 3'-terminal phosphate cyclase): enables, EXP PMID:20399182; IDA PMID:9738023; IEA; IBA

GO term: RNA-3'-phosphate cyclase activity
Catalysis of the reaction: ATP + RNA 3'-terminal-phosphate = AMP + diphosphate + RNA terminal-2',3'-cyclic-phosphate.
Identifier: GO:0003963
Parent terms: is a cyclase activity; is a ligase activity, forming phosphoric ester bonds; is a catalytic activity, acting on RNA
